ATP1A2
Homo sapiens, miEAA, NPInter mature

microRNAs (93):
- hsa-miR-100-5p
- hsa-miR-106a-3p
- hsa-miR-106b-3p
- hsa-miR-1227-3p
- hsa-miR-1248
- hsa-miR-127-3p
- hsa-miR-130a-3p
- hsa-miR-130b-3p
- hsa-miR-135a-3p
- hsa-miR-142-3p
- hsa-miR-145-3p
- hsa-miR-148a-3p
- hsa-miR-148b-3p
- hsa-miR-152-3p
- hsa-miR-154-3p
- hsa-miR-17-3p
- hsa-miR-1825
- hsa-miR-192-3p
- hsa-miR-1976
- hsa-miR-199a-3p
- hsa-miR-199b-3p
- hsa-miR-203a-3p
- hsa-miR-208a-3p
- hsa-miR-208b-3p
- hsa-miR-20a-3p
- hsa-miR-20b-3p
- hsa-miR-2113
- hsa-miR-215-5p
- hsa-miR-218-1-3p
- hsa-miR-28-3p
- hsa-miR-301a-3p
- hsa-miR-301b-3p
- hsa-miR-302b-3p
- hsa-miR-302d-3p
- hsa-miR-30b-3p
- hsa-miR-3115
- hsa-miR-3133
- hsa-miR-3145-3p
- hsa-miR-3152-3p
- hsa-miR-3153
- hsa-miR-3162-5p
- hsa-miR-3163
- hsa-miR-3198
- hsa-miR-338-3p
- hsa-miR-33b-3p
- hsa-miR-346
- hsa-miR-34a-3p
- hsa-miR-34c-3p
- hsa-miR-376a-5p
- hsa-miR-380-3p
- hsa-miR-382-3p
- hsa-miR-384
- hsa-miR-4253
- hsa-miR-4256
- hsa-miR-4287
- hsa-miR-4288
- hsa-miR-4294
- hsa-miR-4295
- hsa-miR-4309
- hsa-miR-4330
- hsa-miR-449a
- hsa-miR-449b-3p
- hsa-miR-454-3p
- hsa-miR-485-3p
- hsa-miR-498-5p
- hsa-miR-502-3p
- hsa-miR-511-5p
- hsa-miR-513a-3p
- hsa-miR-515-3p
- hsa-miR-516a-3p
- hsa-miR-516b-3p
- hsa-miR-5195-3p
- hsa-miR-519d-3p
- hsa-miR-519e-3p
- hsa-miR-526b-3p
- hsa-miR-532-3p
- hsa-miR-548l
- hsa-miR-548m
- hsa-miR-548n
- hsa-miR-548p
- hsa-miR-548t-5p
- hsa-miR-550a-5p
- hsa-miR-567
- hsa-miR-628-3p
- hsa-miR-632
- hsa-miR-639
- hsa-miR-657
- hsa-miR-664a-3p
- hsa-miR-7-1-3p
- hsa-miR-7-2-3p
- hsa-miR-876-3p
- hsa-miR-892b
- hsa-miR-93-3p
